Organism: Homo sapiens
Source: Harmonizome dataset GeneRIF Biological Term Annotations
Set type: biological term
Association: gene-biological term associations from literature-supported statements describing functions of genes
Measurement: association by literature curation

Genes (22):
CYP2C8 NR1I3 SLC47A1 MAP2K2 CYP4F2 SLC47A2 VKORC1 CBR3 NR1I2 ABCB1 HNF4A MAP2K1 CYP2C19 PEAR1 CYP3A4 ABCG2 CYP2C9 EGFR XDH SLCO1B1 AKR1C3 CYP3A5

Gene list: pharmacodynamics
